Phenotype: chemical compound accumulation: decreased (nickel ion)
Species: Saccharomyces cerevisiae S288C
Database: Saccharomyces Genome Database phenotype annotations
Parent terms: is a chemical compound accumulation: decreased

Genes whose perturbation gives this phenotype (11):
- BRO1 (Bro1p): null, classical genetics, nickel dichloride (1mM), striking reduction in nickel accumulation relative to wt PMID:18394190
- BSD2 (Bsd2p): null, classical genetics, nickel dichloride (1mM), striking reduction in nickel accumulation relative to wt PMID:18394190
- PEP8 (retromer subunit PEP8): null, classical genetics, nickel dichloride (1mM), striking reduction in nickel accumulation relative to wt PMID:18394190
- RIM101 (alkaline-responsive transcriptional regulator RIM101): null, classical genetics, nickel dichloride (1mM), striking reduction in nickel accumulation relative to wt PMID:18394190
- SNF8 (ESCRT-II subunit protein SNF8): null, classical genetics, nickel dichloride (1mM), striking reduction in nickel accumulation relative to wt PMID:18394190
- TAT1 (amino acid transporter TAT1): null, classical genetics, nickel dichloride (1mM), striking reduction in nickel accumulation relative to wt PMID:18394190
- TRE1 (Tre1p): null, classical genetics, nickel dichloride (1mM), striking reduction in nickel accumulation relative to wt PMID:18394190
- VPS17 (retromer subunit VPS17): null, classical genetics, nickel dichloride (1mM), striking reduction in nickel accumulation relative to wt PMID:18394190
- VPS29 (retromer subunit VPS29): null, classical genetics, nickel dichloride (1mM), striking reduction in nickel accumulation relative to wt PMID:18394190
- VPS35 (retromer subunit VPS35): null, classical genetics, nickel dichloride (1mM), striking reduction in nickel accumulation relative to wt PMID:18394190
- VPS5 (sorting nexin 1): null, classical genetics, nickel dichloride (1mM), striking reduction in nickel accumulation relative to wt PMID:18394190
